# inositol hexakisphosphate 3-kinase activity

Organism: Saccharomyces cerevisiae S288C
Source: Gene Ontology annotations
Aspect: molecular function
Evidence codes: IDA direct assay

Catalysis of the reaction: ATP + 1D-myo-inositol hexakisphosphate = ADP + 3-diphospho-1D-myo-inositol (1,2,4,5,6)pentakisphosphate.

Genes annotated directly (1):
- VIP1 (inositol polyphosphate kinase VIP1): enables, IDA PMID:18981179

Identifier: GO:0052724
Parent terms: is a inositol hexakisphosphate kinase activity
